# RHOXF2B (Rhox homeobox family member 2B)

Organism: Homo sapiens
Source: ChEA3 tissue library, hematopoietic
Content: genes co-expressed with the factor in samples of this tissue

Co-expressed genes (300):
CAMK2B CELF4 LRTM1 GABBR2 HLA-N ZNF688 RP11-628J14.1 CTD-2062F14.2 RP11-93O17.2 CHST5 RP11-178C3.7 CXCL14 RP11-113I24.1 CTD-2194M22.1 AC005042.1 AC006499.9 AC007322.5 AC008622.1 AC008641.1 AC011380.1 AC012363.1 AC016734.1 AC018902.1 AC022210.1 AC026449.1
AC055866.1 AC069499.1 AC073130.2 AC091304.1 AC098784.1 AC104581.1 AC105009.1 AC126407.1 AL049872.1 AL138751.1 AL158839.1 AL356135.1 AP001888.1 CR759815.1 CR847794.1 CT476828.15 CT476828.7 CT476828.8 CTD-2031P19.4 GU182354.5 GU182358.3 HCG19P IGHD1-1 IGHD1-14 IGHD1-20
IGHD1-26 IGHD1-7 IGHD1OR15-1A IGHD1OR15-1B IGHD2-21 IGHD4-11 IGHD4-17 IGHD4-23 IGHD4-4 IGHD4OR15-4A IGHD4OR15-4B IGHD5-12 IGHD5-18 IGHD5-24 IGHD5-5 IGHD5OR15-5A IGHD5OR15-5B IGHD6-13 IGHD6-19 IGHD6-25 IGHD6-6 IGHD7-27 IGHV1OR16-2 IGHVIII-22-2 KRT18P53
NMTRS-TGA3-1 RP1-66C13.2 RP11-145M9.2 RP11-157B13.10 RP11-23E10.5 RP11-324E6.8 RP11-395E19.5 RP11-432M8.4 RP11-435I10.6 RP11-467N20.8 RP11-552E4.4 RP6-166C19.17 RP6-166C19.18 RP6-166C19.20 RP6-166C19.23 RPL41P5 TRBD1 TRDD1 TRDD2 TRDD3 TSPY16P USP9YP22 USP9YP24 WI2-1043J20.1 GS1-388B5.8
RP11-529J17.5 AC087651.1 CH17-184J24.5 RP11-627K11.5 FXYD6P3 RP11-17E15.1 AC063956.1 AC063956.2 TSPY21P IGHVII-62-1 RP11-483E23.12 RP11-536P16.11 AC087499.8 CTD-2057D4.2 RP11-507A3.1 CT47A6 RP13-177J6.1 RP13-177J6.2 TRAPPC2P9 RP11-105L10.1 ELOCP13 RP1-37N7.7 CTD-2579N5.4 RP11-42I10.3 TSPY18P
TSPY19P RP11-485B17.12 KRTAP9-11P RP5-1193P9.2 CYP3A137P DUX4L12 AC006335.10 GU182354.3 CH17-223I5.7 AC010154.2 KRTAP5-14P RP4-608O15.3 RP11-790L1.3 RP11-1236K1.11 AL135842.1 RP11-492L8.1 AP000351.4 KSR1P1 CTB-147N14.7 PRAMEF28P RP6-166C19.12 RP6-166C19.13 RP6-166C19.15 RP6-166C19.16 RP6-166C19.19
RP6-166C19.21 REXO1L4P RPS27AP14 RP11-568A7.1 RP11-564H18.1 RP1-202I21.3 SLC25A1P2 RP11-932O9.3 RP5-1014O16.9 RP11-153F5.2 RP11-160K17.1 GU182353.5 RP11-373F14.2 RP1-232L24.5 PLA2G12AP2 ELOCP5 RP11-657G5.2 RP11-167H9.1 GU182355.5 ELOCP4 GU182352.6 AC009947.2 RP11-1437A8.7 RP11-23E10.7 RP11-726G23.8
RP1-138A5.2 RP5-901A4.5 AC137527.2 RP1-209B9.2 RP11-700E23.3 USP9YP8 RP11-144A16.4 RP11-75A5.1 AC004386.3 RP11-450H5.4 RP11-521D12.4 AGPAT5P1 RP1-107N3.2 AC007557.5 RP11-475F14.1 CTC-457E21.7 RP11-14J16.1 RP11-468N14.8 OR9G2P AC007274.5 RP11-121C1.1 AC009518.3 RP4-562D20.2 RP3-393B19.1 RP11-148O7.2
MTCO3P46 RP13-359K18.1 TRIM60P10Y REXO1L5P RP11-114H7.3 AC006445.1 RP11-37O16.8 ELOCP17 RBM22P7 WBP1LP5 IGHVIII-25-1 TAAR7P RCC2P2 HMGN1P34 MRPS17P3 CRPP1 AC009121.1 HLA-DQB3 DEFB117 RP5-1021I20.7 RP11-510N19.3 CTD-2331H12.9 RP11-484M3.5 ELOCP11 ELOCP16
RP4-667H12.4 RP11-366N18.2 MTND5P22 AC007274.2 RP11-147B8.3 MTND1P1 CH17-184J24.3 CH17-184J24.4 CH17-220P3.1 CH17-220P3.2 CH17-220P3.3 IGHD2OR15-2A IGHD2OR15-2B GS1-214D18.3 TSPY24P GS1-388B5.6 IGKV3-34 HSPE1P24 RP13-34L8.8 AL133475.1 REXO1L9P MEF2AP1 ELOCP10 ELOCP34 RP11-380I20.2
RP11-295P22.3 ARL5AP1 RP11-1437A8.2 GAPDHP53 RP11-575N15.1 MTND4LP3 RP11-163O19.3 RP11-370P15.1 AC073465.2 RP4-655L22.5 OR5AQ1P RP1-302D9.5 RP11-468N14.7 RP3-380C13.2 DEFB108E NDUFA5P7 FGFR3P1 PHB1P14 RP11-232A1.2 SHH KRTAP20-1 AC010655.1 RP11-468N14.3 AC053503.2 CTA-21C21.1
RBMY2XP OR7A18P CYP2C59P LCE3B RP11-598F17.2 RP11-1J4.1 RP1-300I2.3 TEX28P1 TEX28P2 MRPS16P3 RP11-80N2.2 SLITRK2 ZYXP1 RP11-317O24.3 LLNLF-136C3.1 GS1-466O4.3 GU182339.6 RP11-758B24.1 RP11-2G1.3 AC007322.7 RP11-111N20.4 OR5G1P AL645922.1 CR753845.1 MTHFD2P1
